Organism: Homo sapiens
Source: miEAA, miRPathDB GO Biological process mature

microRNAs (3):
hsa-miR-451a, hsa-miR-448, hsa-miR-6818-5p

microRNA set: synaptic transmission glutamatergic
